Organism: Homo sapiens
Source: miEAA, miRTarBase mature

microRNAs (3):
- hsa-miR-140-3p
- hsa-miR-4798-5p
- hsa-miR-26b-5p

microRNA set: CXCL6
